# NANOG (Nanog homeobox)

Organism: Homo sapiens
Source: ChIP-Atlas target genes
Method: ChIP-seq peaks within 5 kb of the transcription start site, averaged over public experiments; at most 1,000 genes are listed

Genes ranked by mean peak score (1000):
DPPA5, TMPRSS11E, SLC60A2, ANKRD1, REST, NTRK2, SHCBP1L, ZNF483, POU5F1, SFRP2, CDX2, TCF7L1, ARHGEF38, NTMT2, DHX8, HESX1, GIMAP5, PSMD9, HPD, OR5AR1, PHC1, ZNF608, SOX6, CD99L2, CACHD1,
SLC46A1, PRICKLE1, APOBEC3F, SMARCA2, GAD2, MBNL2, SGMS2, REV3L, MTHFD1L, MTRNR2L8, ID3, ZSCAN2, PPBP, MACROH2A1, H3C15, H3C14, H2AC19, H2AC18, CCDC169-SOHLH2, CCDC169, VENTX, PF4, CELF4, FZD8, KCNIP4,
TAF8, CCND3, SNRPN, RASGRF2, NRG1, UCK1, ZNF343, ANP32A, EDDM3B, AK4, SLC7A5, SHISA5, ZSWIM3, ACOT8, OBI1, PGAP3, ERBB2, BTG2, DUSP6, FGF1, RPF1, RCN1, IL34, RMND5B, SYNPO2,
ECE1, SNURF, CSF2RB, ERFL, TIMP4, MED12, GDF11, LIPK, PNRC1, ZNF398, PANK4, HES5, SAMD5, UTF1, LINGO1, ZNF532, PLAGL1, DNMT3B, SAMHD1, BCOR, VOPP1, MVB12A, SALL3, TNRC6A, FBXW11,
FGD4, BEND3, RASA1, TRAPPC8, FRAT2, PDE1B, NFE2L3, MDN1, VCAN, INO80D, ALDH1A2, HSBP1L1, WDR49, TRIML2, FGFR2, GJA1, FAM222B, SCGB3A2, AKIRIN1, IL22RA2, FBP1, ADAMTS16, PEAK1, HMG20A, LRRN1,
SLA2, LYPD6B, SALL4, CER1, MRPL20, FOXP1, NAV2, USP7, CRIPTO, PACSIN2, NCALD, C10orf95, RPH3A, YAF2, ARID2, ETV1, SYN3, GCSAM, MBOAT2, NIPAL1, CNGA1, ZNF781, DACH2, RNF43, SPATA45,
ZNF202, LIN28B, DCLK1, TFAP2A, LRRTM3, GOLGA6D, PRDM14, POSTN, SDHC, LIMCH1, TBC1D16, MAD2L2, ANK2, SYT16, TRIM24, GABRB3, ISOC2, GJA10, CCDC85A, TRIP4, PPP1R16B, PITPNM2, CD24, ZNF600, HHIP,
LEFTY2, WDHD1, SOCS4, PCLAF, SCAF1, RRAS, DDOST, SLC35A5, ATG3, BRINP1, RPRM, DIDO1, WBP1L, LONRF3, ZNF814, ZNF664-RFLNA, ZNF664, CCDC92, SCAF4, DERA, LHFPL5, CLPS, HAS3, ART3, MPZL2,
AIRE, CSDE1, SLAMF1, HBG2, TMCC1, MRS2, ZNF875, HOXA1, CHFR, ABCB5, SH3RF2, ITGB5, SLC24A2, FRS2, DCAF4L1, DENR, CDC14B, FLAD1, ZBED11, MRPS16, NHSL3, FBXO40, SLC39A8, MED4, ENO1,
FZR1, DDX43, ZNF649, HOXD13, HOXD12, TCHP, PTAR1, ETS1, FZD2, PSIP1, TRIM2, MYSM1, LMCD1, ROR1, PLPP3, FGF19, SLC2A12, MTHFD1, ESX1, RNASE10, HOXD1, IFI16, STIL, DPH6, LRRTM4,
SKA3, MRPL57, CFLAR, SRCIN1, TIAM1, FAM180A, RFFL, RAX, ZFHX3, CAPN3, DHX32, SP5, CA2, GLDC, CSGALNACT1, GSN, SMPDL3B, SLFN12, TPCN2, KDM2B, ZNF436, TTC31, CCDC142, SMAD3, SOX2,
MSX2, GIGYF1, SESN3, CLDN9, SLC16A12, HERC2, PAK1, SLC2A11, PRODH, LOC102724788, FAM24B, ZNF584, RNF186, ASMT, CNPY1, LRGUK, GOLGA6A, STX16, OLFML3, RNASE9, ZNF281, PRKAA1, TP53, CACNA2D1, ZNF697,
LHFPL4, MMACHC, CCDC163, TNFSF8, FOXD1, PDZD4, NDUFV1, CHD7, ATP6V1G1, CRISPLD1, ANO1, MTM1, AMN1, NDUFAB1, ODF2, RIF1, TRPM1, HELLS, SLN, TCF4, GOLGA6B, UNC13B, BEST3, CCL26, PALM2AKAP2,
VSNL1, RUNX1T1, PDCL, OTX1, PDGFA, PIN4, MICA, BFSP1, ZNF536, GTF2I, ISL1, ZNF90, RHBDD2, MB21D2, TSC22D1, ARSL, PRKCA, PUF60, GALNT8, FMN1, ALDH3A2, LRAT, SNCG, MMRN2, MAP3K1,
JAML, SFRP1, FAM20A, TGIF1, PROM1, GLB1L3, SEPHS1, CKAP5, AASS, GSTT2B, GSTT2, PPM1K, LZTS1, GUCA1A, SYNDIG1L, NPSR1, RAP1A, DEFB107B, DEFB107A, WDR74, TBC1D23, ASB8, KRTAP3-1, FOXC1, FGF2,
NRG2, NEK10, PPP2R1B, SASH1, TMC5, FZD10, PHACTR2, ANKDD1B, RASSF8, PAG1, SLC22A23, CRYBB1, SPIC, DST, NTN5, ARK2C, RAI14, ZNF565, PCBP1, PIM1, PARP1, SACS, SENP2, PSENEN, LIN37,
NUDT4B, NEBL, DND1, SPATA22, SMCHD1, TNFRSF11A, SP9, RBM47, RGSL1, TBX3, KLF6, CCR3, CNBP, GCLC, ENPEP, INSYN2B, NEB, CRYGB, RPL21, ZFP3, TMEM14A, SLC23A2, GPC4, OS9, SLC38A9,
GOLGA6C, GAST, CDH10, L1TD1, KCNN2, HEY2, CSAD, GDF3, DMRT1, NKX1-2, PWWP3A, BLTP3B, TMEM107, PTPN12, EMX2, CNR2, GABRQ, FAM81B, LBP, GPRC5B, MYLK3, TLE3, MEIS2, ERMN, ZCCHC3,
ANKRD60, PRXL2A, ITM2B, ADAR, PPARGC1A, SPRY4, DNMBP, RBM20, SLITRK3, GCNT2, CAV1, TNC, TAF13, CCN2, FGD3, DOK7, HK2, OR6C3, PSMG3, CAAP1, SEC63, DUSP16, MRGPRX3, LYPD1, IGSF1,
PCDHGC5, PCDHGC4, SLC44A1, SLTM, TBC1D9, ID1, KLF5, MAGEB2, OR6J1, HLTF, PBDC1, TRIM38, FAM124A, RAC1, ROMO1, NFS1, WDR25, WARS1, TCAF1, CYP1A1, MARVELD2, CLEC6A, RAD54L2, LEKR1, DDT,
CCN1, FGF4, RMP64, KLF17, GP5, PRMT2, FOXB1, ALKAL2, HRG, ASH2L, ZNF517, LEFTY1, PHF3, RPL8, DPP10, FHL1, TFPI, NEUROD4, SEMA6D, BFAR, EBF1, MAPKAPK2, ESR2, RMND1, DCPH1,
APOBEC3G, IFIT3, GATA3, CEP152, SOX14, SLC30A9, KRTAP5-9, SUCLA2, ZNF296, GEMIN7, CNMD, CNOT11, GINS3, CHCHD3, KRT18, MSL2, SRSF4, CDC42EP4, C1QTNF7, ZNF429, PRR14L, PRR13, PDHA2, MGRN1, ABCC10,
ZNF831, DLG4, ACADVL, ZFP36L1, ADA2, KRT8, INTS10, FOXO3, GJC1, UBD, PGAP6, MICB, RGMB, ARMC12, MOG, PDPN, ETV4, RPGRIP1L, FTO, DUSP12, ACADM, KCTD2, ATP5PD, USP53, GXYLT2,
CHI3L2, ZNF106, HLA-F, GPC6, PTPRR, PHF21B, PEA15, KRT6A, PTCH1, MAP6, WDTC1, TBX20, TRPC4AP, SH2D4B, NPM3, FGF8, BCAT1, FAM193B, MBNL3, MX2, RPSA, MLLT6, RGS5, IAH1, QPRT,
NACAD, RBBP9, MAST4, KRT82, ZNF566, FAM153B, NXPH2, PRR23D2, PRR23D1, ZBTB3, SMIM14, RABGAP1L, LAMP5, GLYATL1, GPR84, SMG5, ZNF385B, JPT1, TCF7L2, EXOC7, MPI, AP3B1, DPPA2, KAT6A, WFDC8,
HCAR2, STOX2, SLC25A16, ZCCHC8, MRPL18, POGLUT2, PERP, UGT2B4, MTRNR2L2, MSH3, DHFR, PCGF2, TMEM79, AGL, ACOXL, TUT1, BCKDK, SLC2A8, SYNPR, ELF2, RBM5, TLL2, TBC1D1, UNC5B, PDE4D,
AEBP2, SMAGP, ERICH3, TOMM40L, APOA2, SLC35G4, CS, OAZ3, CHD1L, PRDX3, JOSD1, GTPBP1, F11, RTN4, TTC5, SPAG9, INAFM2, DEFB124, DRAXIN, ARRDC2, ZC3H4, UFD1, CDC45, ZMAT2, FASTKD1,
POLR2G, AADACL3, PREX1, FAM25A, CHCHD5, SPMIP3, SZRD1, CMAS, UGT1A6, SLC35G3, SPMIP11, SKIDA1, AUH, KGD4, DLX6, THOC2, NFIX, RORB, KMT2B, MAMDC2, IGDCC3, PHACTR1, RAD18, GOLGB1, OR1E3,
FRG2C, KAZN, OCLN, ADGRL2, TMX2, MED19, NLRP7, COL26A1, CAMTA1, TYR, CPVL, CHN2, DCLRE1C, DUSP13B, HOXB1, GCNT4, PPP1R3B, PPP1R8, OR10AD1, IGDCC4, RBM8A, NOCT, EXT1, ZNF391, CTNNA3,
SPRY2, ITGB3, DNAJB1, IQCF2, CSHL1, ZSCAN10, CLEC2L, MRPS23, ACKR2, BLCAP, TET3, EPHB3, RIPK4, ZCCHC12, PGBD2, LHX8, TKT, PNLDC1, IER5L, YJU2B, RNF34, PRUNE2, CLCC1, BTG1, DTX3,
BAZ2B, CACNB2, HEXIM2, VRTN, LIMS1, SET, HIGD1A, LRIG2, CMKLR1, ZNF101, PNISR, LMX1A, YWHAE, SLC35G5, MAP2K5, ZFP64, NATD1, MLLT10, ZSCAN12, PUS1, TBL1X, NLGN1, ARHGEF4, PDIA4, TLE4,
FOXA2, GAS1, CLYBL, OAT, SF3B5, OR51H1, DUX4, GFPT1, CBX5, NODAL, MS4A12, SLC24A3, VSIG10, LGR6, CEP135, GSAP, SEC62, CCDC172, ZNF496, PRDM8, TRIM16L, CDK14, RFC4, C15orf61, HYAL1,
MYCN, MRPL27, EME1, CASP12, A2ML1, SERP1, EIF2A, LRFN3, FEZ2, MTUS1, MSH2, NCBP2AS2, NCBP2, HYOU1, DDX39A, C2, SCNN1A, LTBR, STOM, SLC16A10, BMP2, CYP2S1, CDYL, DNAJB4, SF3A2,
PLEKHJ1, ATP9B, ARHGAP21, CDH18, SORBS2, TALDO1, TLE2, SOAT1, AARS2, SYT1, PYDC5, ZNF740, RCC2, SUFU, ACTR1A, TMEM202, GABBR1, CLPB, ZNF3, PCDHGB2, PCDHGA5, MAP4K1, EIF3K, ATG9B, ABCB8,
LRRC74A, CCL2, SYTL2, RTP3, COL23A1, UBE4B, ZFYVE26, RAD51B, PIPOX, PCDHB1, UBE2T, RGS7BP, SRSF7, NCOA7, KIFC3, RHEBL1, RAPGEF2, UPF1, SULT1B1, SLC25A36, LARP1, B3GALT5, TBCA, ZNF878, NEUROG1,
PREX2, PIAS1, YAP1, DHRS3, VIPR2, SPATC1L, MTRNR2L1, CLDN20, CD200, KLF3, TMTC3, CEP290, YIPF4, HDAC9, RMDN2, MRTFA, NRL, QSER1, EPB41L2, ZNF432, CCDC141, ADAMTS15, DLG2, TRIB2, POLR3G,
MBLAC2, IFITM1, DCAF11, DPP4, IFT27, SIPA1L1, SLC20A2, PSME3IP1, DEFB108B, GPR179, DHDDS, RIMBP2, LITAF, GLIPR2, ANK3, UBAP2, ABCB10, STX18, USP3, ANXA3, NF2, PPP2R5A, KSR1, SFT2D3, PMS2,
AIMP2, ACOT6, C16orf78, TMEM106C, NRCAM, CHRNA9, WWTR1, MT1H, ACSL1, SELENOP, CALD1, ZIC5, CDH26, OTOL1, GADD45G, SIX6, HOXB3, RAD23B, SLC24A1, IFITM3, OR10K2, LAX1, RNF125, TPCN1, NTAQ1,
TP53BP1, SH3D19, GOT1L1, C5orf34, EIF4EBP2, SNRNP70, ARID1B, PDHB, INPP5F, KRABD2, SRSF12, NAXD, CFAP95, ST18, GRIP1, FRG2, P4HB, FMO1, KHSRP, SEC22B, GXYLT1, GFRA4, C14orf93, MTA2, UMAD1,
HNRNPL, CHMP7, ETV5, NR6A1, ASXL1, ZBTB18, GLRX2, DPPA4, LAPTM4B, GAS6, KLHL5, KANK1, ZNF775, RBMX, TBX22, HROB, ZNF729, ERVH48-1, BRK1, KLRC1, PAH, PLAG1, CHCHD7, SLCO4C1, AKIRIN2
